Organism: Drosophila melanogaster
Source: Gene Ontology annotations
Aspect: molecular function
Evidence codes: IBA biological aspect of ancestor; IDA direct assay

Genes annotated directly (1):
- AkhR: enables, IDA PMID:11904407; IDA PMID:12177421; IBA

GO term: adipokinetic hormone receptor activity
Combining with an adipokinetic hormone to initiate a change in cell activity. Adipokinetic hormones (AKHs) are protein or peptide hormones that are important for sugar and fat homeostasis in metazoa. In insects, they mobilize sugar and lipids from the insect fat body during energy-requiring activities such as flight and locomotion. They also contribute to hemolymph sugar homeostasis.
Identifier: GO:0097003
Synonyms: AKH receptor activity
Parent terms: is a protein-hormone receptor activity
